Organism: Danio rerio
Source: Alliance of Genome Resources curated wild-type expression
Aspect: zebrafish anatomy

Genes expressed here (1):
- th (tyrosine hydroxylase): (Hatching:Long-pec, immunohistochemistry) PMID:20017210; (Larval:Protruding-mouth, immunohistochemistry) PMID:20017210; 2 more

Structure: endohypothalamic tract
CNS white matter, axonal tract interconnecting catecholaminergic cell groups in the posterior tuberculum and hypothalamus.
Identifier: ZFA:0005343
Parent terms: is a white matter
